Organism: Escherichia coli K-12
Source: Gene Ontology annotations
Aspect: molecular function
Evidence codes: IBA biological aspect of ancestor; IDA direct assay; IEA electronic annotation

Genes annotated directly (3):
- bacA (undecaprenyl pyrophosphate phosphatase): enables, IDA PMID:24855653
- nudF: enables, IDA PMID:29551348
- nudJ (phosphatase NudJ): enables, IDA PMID:29551348; IBA

Genes annotated directly: enables, IEA (5):
gpp, ppx, yhdE, yceF, lpxH

Further genes annotated to more specific terms (205):
pstB msbA btuD lhr lsrA yjiA minD yigZ ushA yddA yoaA recD apaH mutS lon helD purL ffh mrp gsiA sufC rplJ rep rhlB mnmE
hscA dnaC wzc dppD ddpD hisP mfd lepA uvrB araG uvrA hflX secA yojI ddpF nudL era nudB mdlA modC yeiR dgt phnK rplL pphA
rppH CopA(Z) ytfR rdgB hscC tufA yehX dinG ssuB rhlE thiQ yggR ettA malK cydC nfrB uvrD ftsH lolD ybjG cof yphE hypB ybbA xylG
mutT purD groL yaeI macB priA pphB ruvB ftsZ argK modF bipA cysN mukB deaD McrB-S dnaA tcyN sapF mdlB ravA lptB rbbA rarA appA
fliI zapE obgE dppF selB ycjX ycaO der alsA yhdZ hisI ClpB95 oppF mutL znuC phnC proV htpG fhuC ygiF phnL yejF yccX clpX nudG
cysA afuC mgtA hrpA zntA radD fusA ftsE yjjX hofB fecE glnQ kdpB nikD tsaE DnaX-gamma mglA hslU dnaB rapA artP mazG dut umpG srmB
livF dbpA ppa sbcC ybiT sapD ftsK mcrB nudK recQ ynjD IF-2 nudC yadG clpA cdh nikE tauB mlaF rdcA ydcT hrpB yheS hypD fepC
ychF gspE recG potA cydD gspA potG ygjP rbsA rsgA pgpB recB yegD tufB ftsY metN fetA gltL lpxT ugpC nudI ccmA oppD nudE dnaK
prfC ybhF uup yehL livG

GO term: pyrophosphatase activity
Catalysis of the hydrolysis of a pyrophosphate bond (diphosphate bond) between two phosphate groups.
Identifier: GO:0016462
Parent terms: is a hydrolase activity, acting on acid anhydrides, in phosphorus-containing anhydrides
Child terms with annotated genes: diacylglycerol diphosphate phosphatase activity (1); 4-amino-5-hydroxymethyl-2-methylpyrimidine diphosphatase activity (2); acylphosphatase activity (1); exopolyphosphatase activity (2); inorganic diphosphate phosphatase activity (1); dinucleotide phosphatase activity (1); phosphoribosyl-ATP diphosphatase activity (1); thiamine diphosphate phosphatase activity (1); CDP-diacylglycerol diphosphatase activity (1); UDP-2,3-diacylglucosamine hydrolase activity (2); UDP-sugar diphosphatase activity (1); bis(5'-nucleosyl)-tetraphosphatase activity (3); guanosine-5'-triphosphate,3'-diphosphate diphosphatase activity (1); coenzyme A diphosphatase activity (1); nucleoside diphosphate phosphatase activity (4); ribonucleoside triphosphate phosphatase activity (178); ADP-sugar pyrophosphatase activity (2); dihydroneopterin triphosphate pyrophosphohydrolase activity (1); mRNA 5'-diphosphatase activity (1); nucleoside triphosphate diphosphatase activity (11); ADP-ribose diphosphatase activity (2); inorganic triphosphate phosphatase activity (2); GDP-mannose hydrolase activity (1); isoprenoid diphosphate phosphatase activity (4); RNA NAD-cap (NMN-forming) hydrolase activity (2)
